Organism: Homo sapiens
Source: Gene Ontology annotations
Aspect: biological process
Evidence codes: IDA direct assay

Genes annotated directly (2):
- PEX16 (peroxisomal biogenesis factor 16): involved in, IDA PMID:16717127
- SEC16B (SEC16 homolog B, endoplasmic reticulum export factor): involved in, IDA PMID:21768384

GO term: ER-dependent peroxisome organization
A process of peroxisome organization in which assembly or arrangement of constituent parts takes place in the endoplasmic reticulum.
Identifier: GO:0032581
Synonyms: endoplasmic reticulum-dependent peroxisome organization; ER-dependent peroxisome organisation
Parent terms: is a peroxisome organization
